Pancreatic Neoplasms
Homo sapiens, Comparative Toxicogenomics Database

Identifier: MESH:D010190

Marker or mechanism genes (91):
- ABO (ABO, alpha 1-3-N-acetylgalactosaminyltransferase and alpha 1-3-galactosyltransferase): PMID 19648918, 26098869
- ACVR1B (activin A receptor type 1B): OMIM 260350
- ALOX12B (arachidonate 12-lipoxygenase, 12R type): PMID 30258081
- ALOX5 (arachidonate 5-lipoxygenase): PMID 30258081
- ANXA10 (annexin A10): PMID 28369074
- ATM (ATM serine/threonine kinase): PMID 26098866, 26098869
- ATRX (ATRX chromatin remodeler): PMID 21252315
- AXL (AXL receptor tyrosine kinase): PMID 26206560
- BAP1 (BRCA1 associated deubiquitinase 1): PMID 25231345
- BCAR1 (BCAR1 scaffold protein, Cas family member): PMID 26098869
- BCL2L1 (BCL2 like 1): PMID 16904634
- BRCA1 (BRCA1 DNA repair associated): PMID 26098869
- BRCA2 (BRCA2 DNA repair associated): PMID 21613821, 26098869
- BSG (basigin (Ok blood group)): PMID 36574092
- CCAT1 (colon cancer associated transcript 1): PMID 26752646
- CCL20 (C-C motif chemokine ligand 20): PMID 30603057
- CD24 (CD24 molecule): PMID 28369074
- CD44 (CD44 molecule (IN blood group)): PMID 17446842
- CDH1 (cadherin 1): PMID 18223216
- CDKN2A (cyclin dependent kinase inhibitor 2A): PMID 10627132, 26098869
- CFLAR (CASP8 and FADD like apoptosis regulator): PMID 20876774
- CLPTM1 (CLPTM1 regulator of GABA type A receptor forward trafficking): PMID 26098869
- CNR1 (cannabinoid receptor 1): PMID 16818650
- CNR2 (cannabinoid receptor 2): PMID 16818650
- CTNNB1 (catenin beta 1): PMID 18223216
- CXCL8 (C-X-C motif chemokine ligand 8): PMID 18307536
- DAXX (death domain associated protein): PMID 21252315
- DPYD (dihydropyrimidine dehydrogenase): PMID 17443278, 19020767
- DYRK1A (dual specificity tyrosine phosphorylation regulated kinase 1A): PMID 31838052
- EFEMP1 (EGF-like fibulin extracellular matrix protein 1): PMID 19208748
- EGFR (epidermal growth factor receptor): PMID 27720938
- EPCAM (epithelial cell adhesion molecule): PMID 17446842
- ETAA1 (ETAA1 activator of ATR kinase): PMID 26098869
- FGF13 (fibroblast growth factor 13): PMID 19917848
- FOXP1 (forkhead box P1): PMID 25485836
- FXYD3 (FXYD domain containing ion transport regulator 3): PMID 16003754
- GAGE1 (G antigen 1): PMID 14991579
- HIF1A (hypoxia inducible factor 1 subunit alpha): PMID 16628086
- HNF1B (HNF1 homeobox B): PMID 39887605
- INPP4B (inositol polyphosphate-4-phosphatase type II B): PMID 29415082
- KLF5 (KLF transcription factor 5): PMID 26098869
- KRAS (KRas proto-oncogene, GTPase): PMID 14520703, 19424582, 21699781, 24694877, 25961927
- LDHA (lactate dehydrogenase A): PMID 29384525
- LINC00673 (long independently transcribed non-coding RNA 673): PMID 27213290
- LY6E (lymphocyte antigen 6 family member E): PMID 17446842
- MEN1 (menin 1): PMID 17961653, 21252315
- MIR1179 (microRNA 1179): PMID 29859832
- MMP2 (matrix metallopeptidase 2): PMID 30603057
- MMP9 (matrix metallopeptidase 9): PMID 22952646
- MSLN (mesothelin): PMID 11751476
- MYC (MYC proto-oncogene, bHLH transcription factor): PMID 25961927
- NR4A1 (nuclear receptor subfamily 4 group A member 1): PMID 20660371
- NR5A2 (nuclear receptor subfamily 5 group A member 2): PMID 20101243, 26098869
- NRP1 (neuropilin 1): PMID 15956974
- PALB2 (partner and localizer of BRCA2): PMID 26098869
- PALLD (palladin, cytoskeletal associated protein): OMIM 606856
- PDX1 (pancreatic and duodenal homeobox 1): PMID 19077462, 25086665, 26098869
- PLAU (plasminogen activator, urokinase): PMID 10467400
- PPARG (peroxisome proliferator activated receptor gamma): PMID 11034103, 11741176
- PTCH1 (patched 1): PMID 19077462
- PTEN (phosphatase and tensin homolog): PMID 19917848
- PTGS2 (prostaglandin-endoperoxide synthase 2): PMID 10485483, 10657949, 15705899, 16820089
- PTHLH (parathyroid hormone like hormone): PMID 17625444
- RABL3 (RAB, member of RAS oncogene family like 3): PMID 31406347
- RAP1GAP (RAP1 GTPase activating protein): PMID 22614916
- RB1 (RB transcriptional corepressor 1): PMID 21699781
- SINHCAF (SIN3-HDAC complex associated factor): PMID 35213078
- SLC1A5 (solute carrier family 1 member 5): PMID 35929395
- SLC29A1 (solute carrier family 29 member 1 (Augustine blood group)): PMID 18728667
- SMAD4 (SMAD family member 4): OMIM 260350
- SOD2 (superoxide dismutase 2): PMID 11328670, 17895890
- SPINK1 (serine peptidase inhibitor Kazal type 1): PMID 19896093
- SSTR1 (somatostatin receptor 1): PMID 17625444
- SSTR2 (somatostatin receptor 2): PMID 15259086, 17625444, 19917848
- SSTR3 (somatostatin receptor 3): PMID 17625444
- STAT3 (signal transducer and activator of transcription 3): PMID 22348037, 23845849
- STK11 (serine/threonine kinase 11): PMID 26098869
- SUGCT (succinyl-CoA:glutarate-CoA transferase): PMID 26098869
- SYCP1 (synaptonemal complex protein 1): PMID 14991579
- TERT (telomerase reverse transcriptase): PMID 25086665, 26098869
- TFPI2 (tissue factor pathway inhibitor 2): PMID 16965396
- TGFB1 (transforming growth factor beta 1): PMID 23992306
- TGM2 (transglutaminase 2): PMID 30108682
- TP53 (tumor protein p53): PMID 23873029, 26390243
- TP63 (tumor protein p63): PMID 26098869
- TSC2 (TSC complex subunit 2): PMID 19917848
- TYMP (thymidine phosphorylase): PMID 17443278
- TYMS (thymidylate synthetase): PMID 19020767
- VEGFB (vascular endothelial growth factor B): PMID 24604347
- WT1 (WT1 transcription factor): PMID 19196508
- ZNRF3 (zinc and ring finger 3): PMID 25086665, 26098869

Therapeutic target genes (16):
- NFKBIA (NFKB inhibitor alpha): PMID 15861417
- IL24 (interleukin 24): PMID 15580305
- IFNA2 (interferon alpha 2): PMID 12738744
- GADD45A (growth arrest and DNA damage inducible alpha): PMID 19003803
- AHR (aryl hydrocarbon receptor): PMID 12203118, 25826687
- KDR (kinase insert domain receptor): PMID 12385004
- TNFRSF10B (TNF receptor superfamily member 10b): PMID 18089714
- IFNA1 (interferon alpha 1): PMID 17198089, 17961653
- TNFSF10 (TNF superfamily member 10): PMID 11234897
- CYP2B1: PMID 10026857, 10326030, 10415878, 11332152, 11377651
- TNF (tumor necrosis factor): PMID 16211219
- SSTR2 (somatostatin receptor 2): PMID 15259086, 17625444, 19917848
- SST (somatostatin): PMID 2868874
- RHBDD1 (rhomboid domain containing 1): PMID 35442567
- IFNA5 (interferon alpha 5): PMID 15320962
- PPARG (peroxisome proliferator activated receptor gamma): PMID 11034103, 11741176
